# 8-MG-BA

Organism: Homo sapiens
Source: Harmonizome dataset COSMIC Cell Line Gene CNV Profiles
Set type: cell line
Association: gene-cell line associations by copy number variation of gene across cell lines
Measurement: copy number variation by microarray

Low copy number (45):
PRAMEF11, HNRNPCL1, LOC649330, PRAMEF1, ZNF135, ZNF17, USP29, DUXA, ZNF805, PEG3, ZNF264, ZNF543, ZNF548, ZNF304, ZIM2, ZIM3, AURKC, PEG3-AS1, TRAPPC2B, ZNF460, ZNF547, MIMT1, ZNF71, ZFP28, SMIM17,
ZNF835, ZNF470, ZNF471, GRM5-AS1, ZNF582, ZNF583, ZNF444, ZSCAN5B, ZSCAN5A, ZNF667, ZNF582-DT, GALP, ZNF667-AS1, GRM5, ZNF787, AUTS2, RB1, PSG4, LOC284344, ALG1L2
